# nodular nonsuppurative panniculitis

Organism: Homo sapiens
Source: Rat Genome Database disease ontology annotations
Evidence codes: EXP inferred from experiment

A form of panniculitis characterized by recurrent episodes of fever accompanied by the eruption of single or multiple erythematous subcutaneous nodules on the lower extremities. They normally resolve, but tend to leave depressions in the skin. The condition is most often seen in women, alone or in association with other disorders.

Genes annotated directly (1):
- SERPINA1 (serpin family A member 1): EXP from CTD PMID:3259592

Identifier: DOID:1525
Synonyms: nodular non-suppurative febrile panniculitis; relapsing febrile nodular nonsuppurative panniculitis; Weber Christian disease
Parent terms: is a panniculitis
